GO term: dolichol kinase activity
Species: Schizosaccharomyces pombe
Database: Gene Ontology annotations
Description: Catalysis of the reaction: CTP + dolichol = CDP + dolichyl phosphate.
Identifier: GO:0004168
Parent terms: is a kinase activity; is a phosphotransferase activity, alcohol group as acceptor
Aspect: molecular function
Evidence codes: IBA biological aspect of ancestor; IEA electronic annotation; ISS sequence or structural similarity

Genes annotated directly (1):
- sec59 (dolichol kinase Sec59): enables, IEA; ISS; IBA
